V2R.papp
Caenorhabditis elegans, WormBase anatomy annotations

post-embryonic cell of pedigree V2R.papp

Identifier: WBbt:0007414
Parent terms: is a post-embryonic cell

Genes expressed here (1):
- lin-42 (PAS domain-containing protein;Period protein homolog lin-42): WBPaper00003729
